Set: DYCLONINE HYDROCHLORIDE
Species: Homo sapiens
Database: Harmonizome dataset DGIdb Drug Targets 2026
Link: https://dgidb.org/results?searchType=drug&searchTerms=DYCLONINE HYDROCHLORIDE
Set type: drug
Association: protein-drug associations by data aggregation and curation
Measurement: association by data aggregation

Genes (16):
- SCN7A (sodium voltage-gated channel alpha subunit 7)
- SCN11A (sodium voltage-gated channel alpha subunit 11)
- SCN3A (sodium voltage-gated channel alpha subunit 3)
- SCN4A (sodium voltage-gated channel alpha subunit 4)
- SCN2A (sodium voltage-gated channel alpha subunit 2)
- SCN8A (sodium voltage-gated channel alpha subunit 8)
- SCN1A (sodium voltage-gated channel alpha subunit 1)
- SCN10A (sodium voltage-gated channel alpha subunit 10)
- SCN9A (sodium voltage-gated channel alpha subunit 9)
- SCN5A (sodium voltage-gated channel alpha subunit 5)
- THRB (thyroid hormone receptor beta)
- ALDH1A1 (aldehyde dehydrogenase 1 family member A1)
- GMNN (geminin DNA replication inhibitor)
- VDR (vitamin D receptor)
- EHMT2 (euchromatic histone lysine methyltransferase 2)
- AR (androgen receptor)
